identical protein binding
Homo sapiens, Harmonizome dataset GO Molecular Function Annotations 2015

Interacting selectively and non-covalently with an identical protein or proteins. (Gene Ontology, GO_0042802)

Link: http://amigo.geneontology.org/amigo/term/GO:0042802
Set type: molecular function

Genes (1093):
AADAT, ABAT, ABCB10, ABCB9, ABCD1, ABCD2, ABCD3, ABCG1, ABCG2, ABCG4, ACADM, ACAT1, ACCS, ACHE, ACOT7, ACP3, ACSL6, ACTB, ACTG1, ACTN2, ACTN3, ACTN4, ACVR1, ACY3, ADA2,
ADAM10, ADD1, ADD2, ADH5, ADIPOQ, ADIPOR1, ADIPOR2, ADORA2A, ADRA2A, ADRA2C, ADRB2, ADRB3, ADSS1, AGER, AGXT, AHCY, AHI1, AIM2, AIMP1, AIRE, AKT1, ALAD, ALDH1A3, ALDH4A1, ALDH5A1,
ALDH9A1, ALDOA, ALDOB, ALK, ALS2, ALS2CL, AMBP, AMELX, AMOTL1, AMOTL2, ANKS6, ANO1, ANO2, ANO6, ANXA1, ANXA4, ANXA6, ANXA9, AOC1, AOC3, APAF1, APIP, APLP1, APLP2, APOA1,
APOA2, APOBEC3G, APOC2, APOE, APOH, APP, APPL1, ARID3A, ASCL1, ASGR1, ASMT, ASNS, ASS1, ATF3, ATG101, ATG16L1, ATG7, ATIC, ATL1, ATL2, ATL3, ATP2A1, ATP5IF1, ATXN1, ATXN10,
ATXN3, AXIN1, B2M, BAG2, BAIAP2, BAK1, BARD1, BAX, BCAT1, BCHE, BCL2, BCL2A1, BCL2L1, BCL2L10, BCL2L2, BHLHA15, BHLHE22, BHLHE40, BHLHE41, BIN1, BIRC5, BLOC1S6, BLTP3A, BMPR1A, BNIP2,
BNIP3, BNIP3L, BNIPL, BOK, BRAF, BST2, BTK, C10orf88, C16orf89, C1QB, C1QL2, C1QL4, C1QTNF2, C1QTNF6, C1S, CABP1, CACYBP, CAD, CADM1, CADM3, CALCA, CALCOCO2, CALHM1, CAMK2A, CAMK2B,
CAMK2D, CAMK2G, CARD8, CARD9, CARM1, CARS1, CASC3, CASP6, CASQ2, CAT, CAV1, CAV2, CBLL1, CBLN1, CBX1, CBX3, CBX5, CBY1, CCDC88A, CCDC91, CCL3, CCL5, CCR2, CCT7, CD2,
CD247, CD28, CD4, CD74, CD8A, CDA, CDC42, CDC42BPA, CDH13, CDSN, CEACAM1, CEACAM5, CEBPA, CEBPB, CEBPE, CENPF, CEP131, CEP43, CEP57, CEP57L1, CEP72, CER1, CHAF1A, CHEK2, CHKA,
CHMP1A, CHMP4A, CHMP4B, CHMP4C, CHUK, CIDEA, CIDEB, CISD2, CITED1, CLCN3, CLDN1, CLDN10, CLDN11, CLDN12, CLDN14, CLDN15, CLDN16, CLDN17, CLDN18, CLDN19, CLDN2, CLDN20, CLDN22, CLDN23, CLDN3,
CLDN4, CLDN5, CLDN6, CLDN7, CLDN8, CLDN9, CLEC2A, CLIC6, CLIP1, CLN6, CLPP, CMYA5, CNKSR2, CNOT9, CNTN2, COIL, COL18A1, COL1A1, COL1A2, COL2A1, COL7A1, COMMD1, COQ9, CORO1A, CORO1B,
CPOX, CPQ, CPT1A, CR2, CREB3L3, CREBZF, CRP, CRYAB, CRYBA1, CRYBA2, CRYBB2, CRYL1, CRYM, CSF1, CSF1R, CSK, CSNK2B, CST3, CTBP1, CTSC, CTSE, CUBN, CUL3, DAAM1, DAB2IP,
DACT3, DAPK1, DAPK2, DAPK3, DARS2, DAZL, DCC, DCK, DCP1A, DCTPP1, DDIT3, DES, DESI1, DGAT2, DGCR8, DGKD, DHX8, DIAPH1, DLK2, DMBX1, DMRT1, DMRT2, DMRT3, DMRTA1, DMRTA2,
DMRTB1, DMRTC2, DNAAF19, DNM1, DNM1L, DNMT3A, DNPH1, DPP4, DPP9, DPY30, DPYD, DRD2, DRD4, DRG1, DROSHA, DSCAML1, DVL1, DVL2, DYNLL1, DYNLT1, DYNLT3, DYRK1A, E2F7, E2F8, ECE1,
ECT2, EDC3, EEA1, EED, EGFR, EID3, EIF2AK1, EIF2AK3, EMILIN1, EMSY, ENG, ENO3, ENPP1, EPHA4, EPHX2, EPOR, EPS15, ERBB2, ERBB3, ERBB4, ERCC5, ERFE, ERN1, ERP29, ESR1,
ESYT2, EWSR1, EXO5, EXT1, EXT2, FADD, FAP, FAS, FASN, FBLN5, FBP1, FBXO4, FBXW7, FGFR1, FGFR1OP2, FGFR2, FHIT, FHL2, FHOD1, FKBP1A, FKBP8, FLNA, FLNB, FLT1, FLT3,
FLT3LG, FNBP1, FOXP2, FOXP3, FOXP4, FTL, FUS, FXR2, FZD4, FZD9, G6PD, GABPB2, GALE, GAPDH, GBP1, GBP5, GCA, GCC2, GCG, GCH1, GDF5, GDF6, GDF7, GDNF, GGCT,
GHR, GIMAP7, GIPC1, GJB1, GJC3, GLA, GLE1, GLIPR2, GLUD1, GLUL, GNPNAT1, GNPTG, GOLGA5, GOPC, GPD1, GPD1L, GPR50, GPRASP3, GPSM2, GRB2, GRB7, GREM2, GRHPR, GRIK2, GRIK5,
GRIN3A, GRM6, GRPEL1, GRPEL2, GSS, GSTA4, GSTM1, GSTM2, GSTM3, GSTM4, GSTZ1, GTF2A2, GUCY2F, GYPA, GYS2, GZMA, HACL1, HAND1, HAND2, HCFC1, HCN1, HCN2, HCN4, HELT, HES1,
HEXB, HEYL, HHEX, HIF1AN, HJURP, HLA-G, HLCS, HM13, HMGCL, HMGCR, HMGCS1, HMOX1, HNF4A, HNRNPC, HOGA1, HOMER1, HOMER2, HOOK1, HOOK2, HOOK3, HPGD, HPGDS, HPRT1, HPS4, HSD17B4,
HSF2, HSP90AA1, HSPB1, HSPB6, HSPB8, HTT, IAPP, ICE1, IDE, IDH1, IFIT3, IGF1R, IGF2R, IK, IKBKB, IKBKG, IKZF2, IKZF3, IKZF4, IL12B, IL17F, IL6R, IL6ST, IMPA1, IMPA2,
INHBA, INHBB, INS, IRAK1, IRAK2, IRAK3, IRF3, ITGA2B, ITGB3, IZUMO1, IZUMO3, JAM3, JAML, JCHAIN, JMJD6, JUP, KASH5, KCNE2, KCNH2, KCNJ10, KCNJ2, KCNK3, KCNK9, KCNN2, KCNRG,
KCTD13, KCTD17, KDM6A, KHDRBS1, KIT, KLHL7, KLRF2, KMT2A, KRTAP10-7, KYAT1, KYAT3, KYNU, L1CAM, L3MBTL1, LCK, LCN2, LCP1, LDB1, LDHB, LECT2, LGALS1, LHPP, LILRB1, LRP4, LRP6,
LRRC41, LRRFIP1, LRRK1, LRRK2, LTBR, LUC7L, LYZ, LZTFL1, MAD2L1, MAFA, MAOB, MAP1S, MAP3K10, MAP3K11, MAP3K12, MAP3K13, MAP3K21, MAP3K5, MAP3K9, MAPK4, MAPK8IP1, MASP1, MAX, MBIP, MCIDAS,
MCL1, MCM10, MCM6, MCPH1, MCU, MDM2, MFF, MGLL, MGST1, MICALL1, MICU1, MID1, MID2, MIEF1, MITD1, MIXL1, MLX, MLXIPL, MMP9, MNS1, MOCS2, MRAP2, MRFAP1L1, MRI1, MSANTD3,
MSH2, MSH3, MSH6, MSTN, MTCL1, MTERF2, MTHFD1L, MTMR2, MTPAP, MTSS1, MTUS2, MUC13, MUL1, MVD, MVK, MYBPC3, MYCBP2, MYD88, MYH9, MYO7A, MYO9B, MYOM1, MYOM3, MYPOP, MZF1,
NACC2, NADK2, NAGA, NAMPT, NAXE, NDC80, NDE1, NDP, NECTIN1, NECTIN2, NECTIN3, NEFL, NFKB1, NFKBIA, NFS1, NIF3L1, NISCH, NKX2-5, NLGN4X, NLRC4, NME1, NOD1, NOG, NOL3, NONO,
NOS2, NOXO1, NPM1, NPPC, NPR2, NPR3, NQO1, NR0B1, NR0B2, NR2C1, NR2F2, NR6A1, NRBP1, NTRK1, NTRK2, NUCLEOLIN, NUDT16, NUDT16L1, NUDT21, NUFIP1, NUP153, ODC1, OLFM4, OLFML2A, OLIG2,
OMG, OPTN, ORAI1, OXA1L, OXCT1, P2RX2, P2RX4, P2RX6, P2RX7, PACSIN2, PAFAH1B1, PAFAH1B2, PAFAH1B3, PAICS, PAK2, PARK7, PARP1, PAXX, PCBD1, PCM1, PCNA, PCYT1A, PDCD10, PDCD6, PDCD6IP,
PDE2A, PDGFA, PDGFB, PDGFC, PDGFRA, PDK2, PDXK, PEX11A, PEX11B, PEX7, PFKFB1, PFKL, PFKM, PGF, PHC2, PHETA1, PHETA2, PICK1, PIK3AP1, PIP4K2C, PKD2, PKD2L1, PLCB1, PLD6, PLEK,
PLEKHB1, PLEKHH2, PLIN5, PLK4, PLN, PLOD1, PLVAP, PML, PNMA5, POLG2, PON1, PON2, PON3, POU3F2, PPP1R13L, PPP5C, PRDM6, PRDX1, PRDX3, PRDX4, PRKAB2, PRKD1, PRKG2, PRKN, PRKRA,
PRLR, PRMT1, PRMT2, PRMT8, PRNP, PRPF19, PRPF3, PRPS1, PRPS1L1, PRPS2, PRTFDC1, PSMA7, PSMD4, PSMD7, PSME3, PSPH, PTGS2, PTK6, PTPA, PTPRE, PTPRG, PTPRM, PTPRO, PTS, PUF60,
PVALB, PYCARD, PYCR1, PYGL, QDPR, QPRT, RAB11FIP2, RAB11FIP3, RAB11FIP4, RABAC1, RABEP1, RACK1, RAD51, RAD52, RAF1, RAG1, RALYL, RAP1GAP, RASSF3, RB1, RBM10, RBM11, RBM44, RCHY1, RELA,
RENBP, RGMB, RIGI, RILPL2, RIPK1, RIPK2, RIPK3, RNASEH1, RNF17, RNF4, RNF40, RNF8, ROBO1, ROBO2, ROPN1B, RPE, RPL7, RPS19, RRAGA, RTRAF, RUNX1T1, RUVBL2, RXRB, RYR2, S100A1,
S100A10, S100A11, S100A13, S100A16, S100A2, S100A4, S100A5, S100A6, S100B, SAFB2, SBF2, SCAND1, SCARB1, SCUBE1, SDCBP, SDCBP2, SDF4, SDS, SELENOK, SEPHS1, SEPTIN12, SEPTIN7, SERPINA1, SERPINF2, SETMAR,
SETX, SFRP1, SFTPC, SH2B2, SH3BP4, SH3GL1, SH3GL2, SH3GL3, SH3GLB1, SHANK1, SHANK3, SHARPIN, SHMT1, SHMT2, SIAH1, SIRT1, SKP2, SLC11A1, SLC16A1, SLC22A1, SLC22A6, SLC27A1, SLC2A1, SLC30A8, SLC34A1,
SLC39A13, SLC4A1, SLC51A, SLC6A4, SLC8B1, SLC9A7, SLIT2, SLK, SMAD1, SMAD3, SMAD4, SMAD6, SMG9, SMURF2, SNCA, SNCAIP, SNF8, SNRNP200, SNRPC, SNX1, SNX16, SNX33, SNX6, SNX8, SNX9,
SOD1, SOD2, SOX10, SP1, SP100, SPATA24, SPPL2A, SPPL2B, SPPL2C, SPPL3, SQSTM1, SRF, SRGAP2, SRGAP2C, SRM, SRPX2, SRR, SSNA1, ST13, ST20, STAC3, STAT1, STAT2, STAT6, STC2,
STIM1, STING1, STK10, STK25, STK26, STK4, STOM, STUB1, STXBP1, SUDS3, SUMF1, SUN2, SUPV3L1, SYNDIG1, SYNE1, SYP, SYT1, SYT10, SYT14, SYT16, SYT6, SYT9, TAMALIN, TAP1, TARBP2,
TARDBP, TARS1, TBC1D22A, TBX1, TBX15, TBX18, TCF3, TCP10L, TDG, TEF, TENM1, TENM3, TENM4, TERF1, TERF2, TERT, TESC, TFAP2A, TFAP2B, TFAP2E, TFAP4, TFG, TFRC, TGFB1, TGFB2,
TGFB3, THAP1, THBS1, THG1L, THRSP, TIMELESS, TIMM10, TIMM9, TIRAP, TK1, TKT, TLE1, TLR3, TMEM115, TMEM192, TNF, TNK2, TNN, TNNC1, TOP2A, TOPBP1, TOX3, TP53, TP53BP2, TP53I3,
TP63, TP73, TPCN1, TPCN2, TPD52, TPD52L1, TPR, TPRG1L, TRADD, TRAF2, TRAF6, TREX1, TREX2, TRIM21, TRIM23, TRIM37, TRIM39, TRIM5, TRIM55, TRIM8, TRIM9, TRIP10, TRIP13, TRPM8, TSC2,
TSG101, TTC32, TTN, TTR, TWIST1, TYMS, TYR, TYROBP, TYRP1, TYW5, UAP1, UBE2G2, UBQLN1, UBQLN4, UGP2, UGT1A1, UGT1A10, UGT1A3, UGT1A4, UGT1A6, UGT1A7, UGT1A8, UGT1A9, UHRF1, UPK1A,
USF1, USF2, USH1G, USP15, USP2, USP4, UXS1, VAPB, VCP, VEGFA, VEGFB, VEGFD, VIL1, VIM, VPS25, VPS4B, VWA1, VWA2, VWF, WAS, WRN, WRNIP1, WWTR1, XCL1, XDH,
XPA, XPNPEP1, YARS2, YIPF6, YWHAZ, ZBTB1, ZBTB16, ZBTB38, ZBTB4, ZDHHC17, ZHX2, ZHX3, ZNF174, ZNF212, ZNF3, ZNF408, ZNHIT6, ZNRD2
